FOXD2 (forkhead box D2)
Homo sapiens, ChEA3 tissue library, breast

Content: genes co-expressed with the factor in samples of this tissue

Co-expressed genes (300):
SIGLEC29P, CH17-223I5.7, RP11-534P19.1, RP11-498M14.2, PLA2G2E, RTEL1P1, ASS1P4, SHANK1, OR1X5P, RP11-561C5.7, GCM2, NRG2, LA16C-349E11.1, PRELID3BP2, MTND1P33, CH17-223I5.1, RP11-113K21.1, RP11-331H2.4, RPL23P11, DNAJC19P1, RP11-71B7.1, SAPCD2P1, LYPLA2P1, RP11-684B20.1, CYP2C56P,
RCC2P1, RP11-356O22.4, GRPEL2P3, SLC25A6P4, RP11-1236K1.8, IGHV1-17, CTD-2503O16.3, RP11-106M3.5, MOS, RP11-588F10.1, RP5-860F19.8, RP11-1030E3.2, BECN1P2, SNX18P24, RP5-1136G2.1, CRYBB3, RP11-366M4.15, DGKZP1, STPG3, PDHA2, GAPDHP36, CAMK1G, GOLGA8Q, IGFL1P2, MRPL22P1,
AP000648.3, FAM218BP, RP11-529A4.16, RP1-276J11.3, GAPDHP37, NATP, AK8, RP13-210D15.4, CCDC116, GOLGA6B, TTC23L, RBP3, AC226150.3, OR1X1P, LRRC52, RP1-253B10.1, RPL29P32, AC016908.1, KRT127P, RP11-524L6.4, OR5A1, KRT17P2, RP5-849L7.1, ARAFP2, GCSHP4,
MEFV, LDHAP1, RP11-807H22.6, MTCO3P31, RP11-613H2.3, RP11-1H8.6, PSMB11, RP11-271K11.5, RP11-403B2.3, MPO, CTD-2324A24.2, AC080002.1, RP11-613M5.1, INHCAP, RP11-263K4.1, VN1R37P, C11orf71, CTD-3148I10.9, HMGN2P46, INPP5A, KRT18P43, TPST2P1, RP4-801G22.3, RPSAP37, AP000445.2,
RP1-106C24.1, RP11-573C10.1, RP11-2A1.1, LRRC37A12P, ARPC3P5, NPHP3-ACAD11, AC008984.6, SNX18P25, KRTAP25-1, PPP1R1AP2, UBE2CP1, RP1-37N7.5, RP11-589M4.4, ANG, OCSTAMP, C12orf42, AC136616.1, AC114812.5, PRTN3, RP11-550I15.1, GOLGA8CP, TAS1R3, CTD-2353N24.1, RP11-795A2.3, IGHV7-81,
NRADDP, CCDC92, MYO15A, CYP2G2P, ADRA1D, ATP5F1AP1, KRT8P26, GOLGA8DP, FRG2LP, KRTAP19-4, MYF5, KRT126P, RP11-440D17.6, OPTC, MS4A18, AC104389.31, ADAMTS7P4, H2BW1, TRAF7, OR1G1, RP11-432M8.20, SEPHS1P6, KB-1090H4.2, STRA8, SPMAP2,
RP11-252O18.2, TRBV29-1, MEF2B, SLC2A8, KCNN1, AC000095.9, RP11-794P6.2, GRIK3, PDE9A, AC012075.1, RPS26P55, IGKV2-14, OR5BA1P, ABHD17AP5, ALG1L10P, RP3-401D24.1, ABCF3, FRG2MP, CTB-31N19.2, TTLL8, RP11-95I19.1, NLRP9P1, RP11-167N4.4, POM121B, NKIRAS2,
RP11-313E19.1, CTRB2, STK24P1, LIN7B, SPSB4, VENTXP5, CTD-2012B7.1, ST13P2, RUFY4, UMOD, BCL9P1, RP11-351I21.6, OR51L1, RNF19BPX, RP11-298A10.1, RP5-1193P9.2, CTXND1, SLC17A3, HNRNPA1P31, ASB10, OR11J5P, POLR2MP1, KRT17P1, RP11-232D9.1, RIN1,
RP11-146D12.6, RP11-327I22.3, LTK, CEP83, LCT, NIPA2P2, RP11-333A23.2, CACNA1E, NLRP14, AC130360.8, ACTR3P2, KRT18P16, PRAMEF31P, C3orf86P, OR5D17P, RP11-215G15.4, OR6C69P, CAMK2A, FOXB1, RP13-395E19.2, TRBV7-6, RP11-748H22.1, RP11-309L24.4, RPL10AP1, NLRP2B,
TRIM46, RP11-751L19.1, DLEC1P1, USP44, DNM1P51, RAB42P1, FAM120A, CSPG4P10, LRRD1, ELAC2, MMP26, RP11-5N19.3, FAM194C, VTI1A, LIAT1, FANCD2P2, PRR32, HNRNPA3P10, GPR162, TMEM216, VIL1, DEFB108E, MOB3C, GPR42, GALNT9,
IL9RP2, OR4Q2, RP1-232L22__A.1, UBE2FP1, SLC22A12, SOX14, OVCH2, KRT79, CDCP2, KRT24, ASB2, MAP1LC3C, TBC1D3P5, KIR2DL4, TRIM64B, GDF3, OR52E4, RPL12P26, ELOA3DP, RP5-1024G6.9, PKMP2, RP11-208G20.3, HCG4P7, HNRNPH1P2, RELT,
NKG7, RBMXL3, SLC36A1, LL0XNC01-39B3.1, IGKV1OR22-5, RP11-822E23.6, CHIAP1, CELF6, UBAP1L, LCE1B, GRAPL, ZNF331, AC005559.3, MAGEB17, RP11-618M23.1, RP11-107P7.6, OR4C14P, BARHL1, AACSP1, TDRD15, PPP1R35, SKIDA1, AC010412.1, AC022405.1, CEP76
